Organism: Homo sapiens
Source: Enrichr library DisGeNET
Set type: genes associated with a disease
Resource: https://www.disgenet.org

Genes (9):
AP4E1, CNTNAP2, DPAGT1, DRD1, FMR1, FMR1-IT1, FOXP2, GNPTAB, NAGPA

Gene list: Stuttering
